Organism: Candida dubliniensis CD36
Source: Gene Ontology annotations
Aspect: biological process
Evidence codes: IEA electronic annotation

Genes annotated directly (1):
- CD36_42130 (uncharacterized protein): acts upstream of or within, IEA

GO term: 'de novo' protein folding
The process of assisting in the folding of a nascent peptide chain into its correct tertiary structure.
Identifier: GO:0006458
Synonyms: nascent chain protein folding
Parent terms: is a protein folding
